Organism: Homo sapiens
Source: miEAA, NPInter mature

microRNAs (16):
- hsa-miR-548d-3p
- hsa-miR-559
- hsa-miR-1294
- hsa-miR-548n
- hsa-miR-1277-3p
- hsa-miR-548c-3p
- hsa-miR-574-3p
- hsa-miR-548w
- hsa-miR-548h-5p
- hsa-miR-548b-3p
- hsa-miR-548i
- hsa-miR-571
- hsa-miR-607
- hsa-miR-548j-5p
- hsa-miR-9-3p
- hsa-miR-548a-5p

microRNA set: CHRDL1
